Simian hepatitis A virus Macaca/Philippines/CY-145/1988: curated Gene Ontology annotations
Source: UniProt-GOA
Evidence codes: ISS sequence or structural similarity

host cell membrane (cellular component, GO:0033644)
- P31788 (Genome polyprotein): located in, ISS
